SFMBT2
Homo sapiens, miEAA, miRTarBase mature

microRNAs (63):
- hsa-miR-1178-3p
- hsa-miR-8085
- hsa-miR-6773-3p
- hsa-miR-1827
- hsa-miR-6893-3p
- hsa-miR-4786-3p
- hsa-miR-598-5p
- hsa-miR-4644
- hsa-miR-34b-3p
- hsa-miR-4282
- hsa-miR-940
- hsa-miR-214-3p
- hsa-miR-4768-3p
- hsa-miR-1202
- hsa-miR-6888-3p
- hsa-miR-761
- hsa-miR-215-3p
- hsa-miR-6758-5p
- hsa-miR-6808-5p
- hsa-miR-6859-5p
- hsa-miR-7160-5p
- hsa-miR-370-3p
- hsa-miR-4722-5p
- hsa-miR-3125
- hsa-miR-423-3p
- hsa-miR-5197-3p
- hsa-miR-616-3p
- hsa-miR-3661
- hsa-miR-6893-5p
- hsa-miR-3619-5p
- hsa-miR-665
- hsa-miR-8079
- hsa-miR-7161-5p
- hsa-miR-4524a-3p
- hsa-miR-4302
- hsa-miR-6165
- hsa-miR-3916
- hsa-miR-6731-5p
- hsa-miR-4306
- hsa-miR-1248
- hsa-miR-1245a
- hsa-miR-7843-3p
- hsa-miR-6499-3p
- hsa-miR-6856-5p
- hsa-miR-17-3p
- hsa-miR-539-5p
- hsa-miR-3972
- hsa-miR-4530
- hsa-miR-185-5p
- hsa-miR-4743-3p
- hsa-miR-4263
- hsa-miR-648
- hsa-miR-6746-5p
- hsa-miR-6500-3p
- hsa-miR-1237-3p
- hsa-miR-631
- hsa-miR-3614-5p
- hsa-miR-548u
- hsa-miR-4652-3p
- hsa-miR-1247-3p
- hsa-miR-3194-5p
- hsa-miR-4649-3p
- hsa-miR-6868-3p
